Organism: Danio rerio
Source: Gene Ontology annotations
Aspect: biological process
Evidence codes: IBA biological aspect of ancestor; IEA electronic annotation; ISS sequence or structural similarity

Genes annotated directly (2):
- dlx1a (distal-less homeobox 1a): involved in, ISS
- dlx2a (distal-less homeobox 2a): involved in, ISS

Genes annotated directly: involved in, IEA (13):
bcl6aa bmp7b eys gdpd5a gdpd5b jag1a jag2a kdm1a mtor notch1a notch1b notch2 vcana

Genes annotated directly: involved in, IBA (5):
- ccn1 (cellular communication network factor 1)
- ccn1l2 (cellular communication network factor 1, like 2)
- fgfr1a (fibroblast growth factor receptor 1a)
- fgfr1b (fibroblast growth factor receptor 1b)
- ppp1r13l (protein phosphatase 1, regulatory subunit 13 like)

Further genes annotated to more specific terms (104):
aamdc, add1, alcama, alk, alx1, ambra1a, ambra1b, ascl1a, ascl1b, atoh7, atp11a, atraid, bloc1s2, brd4, brinp2, brinp3b, caprin2, carm1, cdh2, chd7, chodl, crebl2, csf3a, dab2, ddx46,
dhrs12la, dscamb, ezh2, fgf19, fgf3, fxr1, gata3, gdf10a, h2az2a, hdac1, hhex, il1b, impact, ins, jupa, l1cama, l1camb, lef1, lhx1a, loxl2a, loxl2b, mapk14a, mapk14b, metrn, metrnla,
mturn, mxra5a, myd88, myf6, mylka, myod1, neurl1aa, neurl1ab, neurod4, neurod6a, neurog1, npas4l, nr5a2, nsmfb, nudt21, numbl, obscna, obsl1b, opa1, per1b, pithd1, plxnb1a, plxnb3, plxnc1, rbm24a,
rbm24b, ripor2, runx1, runx2b, scube3, shtn1, si:ch211-194k22.8, si:ch211-204c21.1, smad2, sox5, sox9a, spast, stat3, stat5a, supt5h, swap70b, tal1, tenm4, tfec, thraa, thrab, tlr4bb, tmem64, tnfrsf1b, ttn.1,
zar1, zc4h2, znf16l, znf335

GO term: positive regulation of cell differentiation
Any process that activates or increases the frequency, rate or extent of cell differentiation.
Identifier: GO:0045597
Synonyms: up regulation of cell differentiation; up-regulation of cell differentiation; upregulation of cell differentiation
Parent terms: is a regulation of cell differentiation; is a positive regulation of cellular process; is a positive regulation of developmental process
Regulates: positively regulates cell differentiation
Child terms with annotated genes: positive regulation of cell fate commitment (3); positive regulation of epithelial to mesenchymal transition (5); positive regulation of cell development (50); positive regulation of epithelial cell differentiation (4); positive regulation of chondrocyte differentiation (4); positive regulation of fat cell differentiation (4); positive regulation of myeloid cell differentiation (7); positive regulation of myoblast differentiation (6); positive regulation of neuron differentiation (13); positive regulation of osteoblast differentiation (5); positive regulation of pigment cell differentiation (2); positive regulation of muscle cell differentiation (12); positive regulation of hematopoietic progenitor cell differentiation (10); positive regulation of mesodermal cell differentiation (1); positive regulation of stem cell differentiation (8); positive regulation of skeletal muscle cell differentiation (1); positive regulation of tendon cell differentiation (1)
